GO term: translation regulator activity
Species: Sus scrofa
Database: Gene Ontology annotations
Description: Any molecular function involved in the regulation of initiation, activation, perpetuation, repression or termination of polypeptide synthesis at the ribosome.
Identifier: GO:0045182
Parent terms: is a molecular_function
Child terms with annotated genes: translation activator activity (6); translation repressor activity (18)
Aspect: molecular function
Evidence codes: IBA biological aspect of ancestor; IEA electronic annotation; ISS sequence or structural similarity

Genes annotated directly (1):
- RPL10 (ribosomal protein L10): enables, ISS

Genes annotated directly: enables, IEA (12):
PRRC2A, CPEB4, CPEB2, NEURL1, CPEB1, HHEX, RACK1, CPEB3, PRRC2C, IGF2BP1, IGF2BP2, AIRE

Genes annotated directly: enables, IBA (5):
FXR2, FMR1, FXR1, CNBP, ZCCHC13

Further genes annotated to more specific terms (20):
ABCF1, BOLL, CTIF, EIF4EBP1, EIF4EBP2, EIF4EBP3, GIGYF2, IFRD2, MIF4GD, PAIP1, PAIP2, PAIP2B, PURA, RPS27L, SAMD4A, SAMD4B, SERBP1, TRIM71, TYMS, ZFP36L1
